Peromyscus leucopus: curated Gene Ontology annotations
Source: UniProt-GOA
Evidence codes: ISS sequence or structural similarity

dynein complex binding (molecular function, GO:0070840)
- Dnaaf1 (Dynein axonemal assembly factor 1): enables, ISS

heme binding (molecular function, GO:0020037)
- Cyp17a1 (Steroid 17-alpha-hydroxylase/17,20 lyase): enables, ISS

steroid 17-alpha-monooxygenase activity (molecular function, GO:0004508)
- Cyp17a1: enables, ISS

cilium assembly (biological process, GO:0060271)
- Dnaaf1: involved in, ISS

hormone biosynthetic process (biological process, GO:0042446)
- Cyp17a1: involved in, ISS

melanosome organization (biological process, GO:0032438)
- Apoe (Apolipoprotein E): involved in, ISS

necroptotic signaling pathway (biological process, GO:0097527)
- TNF (Tumor necrosis factor): involved in, ISS

progesterone metabolic process (biological process, GO:0042448)
- Cyp17a1: involved in, ISS

steroid metabolic process (biological process, GO:0008202)
- Cyp17a1: involved in, ISS

vascular endothelial growth factor production (biological process, GO:0010573)
- TNF: involved in, ISS

axoneme (cellular component, GO:0005930)
- Dnaaf1: located in, ISS

endoplasmic reticulum membrane (cellular component, GO:0005789)
- Cyp17a1: located in, ISS

extracellular exosome (cellular component, GO:0070062)
- Apoe: located in, ISS

extracellular region (cellular component, GO:0005576)
- Apoe: located in, ISS

extracellular vesicle (cellular component, GO:1903561)
- Apoe: located in, ISS

multivesicular body, internal vesicle (cellular component, GO:0097487)
- Apoe: located in, ISS
